Lewis x epitope biosynthetic process
Macaca mulatta, Gene Ontology annotations

The chemical reactions and pathways resulting in the formation of a Lewis x epitope, a trisaccharide (beta-D-galactosyl-(1,4)-[alpha-L-fucosyl-(1,3)]-N-acetyl-beta-D-glucosamine) expressed on several glycolipids, glycoproteins, and proteoglycans of the nervous system. The related Lewis x epitope is formed by alpha(1,3) fucosylation of the N-acetylglucosaminyl residue of a type 2 histo-blood group antigen precursor disaccharide.

Identifier: GO:0106402
Parent terms: is a carbohydrate derivative biosynthetic process
Aspect: biological process
Evidence codes: IEA electronic annotation

Genes annotated directly (1):
- FUT9 (fucosyltransferase 9): involved in, IEA
